chromosome localization to nuclear envelope involved in homologous chromosome segregation
Homo sapiens, Gene Ontology annotations

The directed movement of a chromosome to the nuclear envelope that contributes to homologous chromosome segregation and precedes synapsis.

Identifier: GO:0090220
Synonyms: chromosome localisation to nuclear envelope involved in homologous chromosome segregation
Parent terms: is a chromosome localization; part of homologous chromosome segregation
Child terms with annotated genes: meiotic telomere clustering (5)
Aspect: biological process
Evidence codes: IBA biological aspect of ancestor

Genes annotated directly (1):
- KASH5 (KASH domain containing 5): involved in, IBA

Further genes annotated to more specific terms (5):
TERB1, MAJIN, TERB2, FBXO47, SUN1
